alpha-1,4-glucosidase activity
Saccharomyces cerevisiae S288C, Gene Ontology annotations

Catalysis of the hydrolysis of terminal, non-reducing alpha-(1->4)-linked alpha-D-glucose residues with release of alpha-D-glucose.

Identifier: GO:0004558
Parent terms: is a alpha-glucosidase activity
Aspect: molecular function
Evidence codes: IBA biological aspect of ancestor; IDA direct assay; IEA electronic annotation; IMP mutant phenotype

Genes annotated directly (3):
- GTB1 (Gtb1p): contributes to, IMP PMID:16373354; IMP PMID:19542522
- MAL32 (alpha-glucosidase MAL32): enables, IDA PMID:20471265; IEA; IBA
- MAL12 (alpha-glucosidase MAL12): enables, IDA PMID:20471265; IEA; IBA

Genes annotated directly: enables, IBA (5):
IMA1, IMA2, IMA3, IMA4, IMA5
